PD226769
Homo sapiens, Probes & Drugs

Targets (4):
- HPGD (15-hydroxyprostaglandin dehydrogenase): biochemical pActivity 4.9
- MAPT (microtubule associated protein tau): biochemical pActivity 4.55
- ALDH1A1 (aldehyde dehydrogenase 1 family member A1): biochemical pActivity 4.6
- FTL (ferritin light chain): biochemical pActivity 4.45
